microRNA set: GABA receptor Signaling
Species: Homo sapiens
Database: miEAA, miRPathDB WikiPathways mature

microRNAs (10):
hsa-miR-26a-1-3p, hsa-miR-26a-2-3p, hsa-miR-3134, hsa-miR-34a-5p, hsa-miR-4690-5p, hsa-miR-4703-3p, hsa-miR-6731-3p, hsa-miR-6750-5p, hsa-miR-6822-5p, hsa-miR-7845-5p
